Organism: Xenopus laevis
Source: Alliance of Genome Resources disease annotations
Evidence codes: IEA electronic annotation

Associated genes (2):
- fus.L (FUS RNA binding protein L homeolog): implicated via orthology, IEA based on FUS (Hsa)
- fus.S (FUS RNA binding protein S homeolog): implicated via orthology, IEA based on FUS (Hsa)

Disease: amyotrophic lateral sclerosis type 6
An amyotrophic lateral sclerosis that has material basis in mutation in the FUS gene on chromosome 16.
Identifier: DOID:0060198
Synonyms: ALS6; amyotrophic lateral sclerosis 6; amyotrophic lateral sclerosis 6, with or without frontotemporal dementia; autosomal recessive amyotrophic lateral sclerosis 6
Parent terms: is a amyotrophic lateral sclerosis; is a frontotemporal dementia
